Organism: Mus musculus
Source: Mouse Genome Informatics, Mammalian Phenotype annotations of single-gene genotypes

Genes whose perturbation gives this phenotype (3):
- Tbx1 (T-box 1): Tbx1<tm1.1Dsr>/Tbx1<tm1.1Dsr> PMID:25209980
- Bnc2 (basonuclin zinc finger protein 2): Bnc2<Gt(pU21)18Imeg>/Bnc2<Gt(pU21)18Imeg> PMID:19706529
- Tcof1 (treacle ribosome biogenesis factor 1): Tcof1<tm1Mjd>/Tcof1<+> PMID:16938878

Phenotype: frontal bone hypoplasia
decrease in the number of normal cells in normal arrangement in the frontal bone, typically resulting in decreased size
Identifier: MP:0004869
Synonyms: hypoplastic frontal bone
Parent terms: is a small frontal bone; is a facial bone hypoplasia
